Set: PMC8987207-DataSheet 1.xls-Fig 1G-Pre-TCR Specific UP
Species: Homo sapiens
Database: Enrichr library Rummagene signatures
Study: PMC8987207
Set type: gene sets mined from supplementary tables of open-access papers
Resource: https://rummagene.com/

Labelled up (238):
ACSL3, ARHGAP11A, ARHGAP19, ARSI, ASPM, ATAD2, ATP5MC3, AURKA, AVEN, BARD1, BIRC5, BLM, CAMK4, CBX5, CCDC34, CCNB2, CCNE1, CD2, CD28, CD5, CD6, CD81, CD8A, CD8B, CD8B2,
CDC20, CDC25B, CDC25C, CDC7, CDCA2, CDCA3, CDKN2C, CDR2, CDT1, CENPA, CENPE, CENPF, CENPP, CENPU, CEP152, CHCHD3, CHTF18, CIT, CKAP2L, CKAP5, CLTB, COX6A1, CSE1L, CTAGE1, CTAGE15,
CTAGE4, CTAGE6, CTAGE8, CTAGE9, DBF4, DEK, DEPDC1, DEPDC1B, DNMT1, DONSON, DSCC1, DSN1, E2F2, E2F8, ECT2, EME1, ERCC6L, ERI1, ESPL1, ETV5, EXOSC8, FAM111A, FANCA, FANCB, FANCI,
FBXO48, FBXO5, FOXM1, GAS2L3, GCLM, GEN1, GINS3, GMPS, GPD2, GPSM2, GTF2A2, GTSE1, H2AC21, H2AX, H2AZ1, H2BC13, H2BC5, H4C1, H4C11, H4C12, H4C13, H4C14, H4C15, H4C16, H4C2,
H4C3, H4C4, H4C5, H4C6, H4C8, H4C9, HASPIN, HAUS6, HAUS7, HEATR5B, HIGD1A, HMGB2, HMGB3, HMGN5, HMMR, HPRT1, HSPA14, ID3, IFI30, IKZF3, INCENP, IQGAP3, ITGB2, ITIH5, KIF14,
KIF18A, KIF18B, KIF20A, KIF20B, KIF22, KIF23, KIF24, KIF2C, KNL1, KRAS, LIN54, LRPPRC, LRR1, LRRC42, MASTL, MBNL3, ME2, MIA2, MKI67, MPP4, MTHFD1L, MYBL1, NAE1, NCAPD2, NDC80,
NEIL3, NEK2, NSL1, NT5C, NUSAP1, OIP5, ORC1, ORC2, ORC6, OXCT1, PFKP, PGP, PHF19, PIDD1, PIF1, PLCL2, PLK1, POC1A, POLA2, POLE2, POLG, POLQ, PPM1G, PRC1, PRKAR2A,
PRMT7, PRR11, RACGAP1, RAD18, RAD51B, RAD51C, RAD54B, RANGAP1, RASA2, RBBP8, RECQL4, RFC1, RFWD3, ROCK2, RORC, RPA1, RPA2, RPL14, RPP30, RTKN2, RUMY1, RUMY2, RUMY3, RUMY4, SAXO6,
SDAD1, SEPTIN11, SGO2, SKA1, SKP2, SLC3A2, SLF1, SLFN12, SLFN12L, SMARCA5, SMC6, SNRPE, SPC24, SUPT16H, TAF5, TCF19, TDRKH, TIMELESS, TK1, TMED5, TMEM109, TMPO, TONSL, TRIM59, TRMT11,
TROAP, TTF2, TUBB4B, TUBG1, UBE2C, UBLCP1, USP1, USP33, UTP20, WDR76, XPO1, ZAP70, ZCWPW1
